Organism: Canis lupus familiaris
Source: Gene Ontology annotations
Aspect: molecular function
Evidence codes: IEA electronic annotation

Genes annotated directly (1):
- RNGTT (RNA guanylyltransferase and 5'-phosphatase): enables, IEA

GO term: mRNA 5'-triphosphate monophosphatase activity
A 5'-end triphospho-[mRNA] + H2O = a 5'-end diphospho-[mRNA] + H+ + phosphate.
Identifier: GO:0140818
Synonyms: mRNA 5'-phosphatase activity
Parent terms: is a polynucleotide 5'-phosphatase activity; is a pyrophosphatase activity; is a catalytic activity, acting on RNA
